vitamin D 25-hydroxylase activity
Danio rerio, Gene Ontology annotations

Catalysis of the reaction: calciol (vitamin D3) + reduced [NADPH--hemoprotein reductase] + O2 = calcidiol + oxidized [NADPH--hemoprotein reductase] + H2O + H+.

Identifier: GO:0030343
Synonyms: cholecalciferol 25-hydroxylase activity; vitamin D3 25-hydroxylase activity
Parent terms: is a steroid hydroxylase activity
Aspect: molecular function
Evidence codes: IBA biological aspect of ancestor; IEA electronic annotation

Genes annotated directly (1):
- cyp2r1 (cytochrome P450 family 2 subfamily R member 1): enables, IEA; IBA

Genes annotated directly: enables, IBA (4):
- cyp27a3 (cytochrome P450 family 27 subfamily A member 3)
- cyp27a1.1 (cytochrome P450, family 27, subfamily A, polypeptide 1.1)
- cyp27a2 (cytochrome P450 family 27 subfamily A member 2)
- cyp27a1.4 (cytochrome P450, family 27, subfamily A, polypeptide 1, gene 4)
